Phenotype: abnormal embryonic neuroepithelium morphology
Species: Mus musculus
Database: Mouse Genome Informatics, Mammalian Phenotype annotations of single-gene genotypes
Description: any structural anomaly of the epithelial cell layer that lines the neural tube and develops into the nervous system and into the neural crest cells
Identifier: MP:0004261
Synonyms: abnormal embryonic neuroectoderm morphology; abnormal neural tube neuroepithelium morphology
Parent terms: is a abnormal neural tube morphology
Child terms with annotated genes: abnormal embryonic neuroepithelial layer differentiation (17); everted embryonic neuroepithelium (5); increased embryonic neuroepithelium thickness (8); decreased embryonic neuroepithelium thickness (17); abnormal embryonic neuroepithelium primary cilium morphology (13)

Genes whose perturbation gives this phenotype (69):
- H2-Oa (histocompatibility 2, O region alpha locus): H2-Oa/Brd2<Tg(otx2-lacZ)F5pImat>/H2-Oa/Brd2<Tg(otx2-lacZ)F5pImat> PMID:22885183
- Rapgef1 (Rap guanine nucleotide exchange factor (GEF) 1): Rapgef1<Gt(pGT1.8geo)5Pgr>/Rapgef1<Gt(pGT1.8geo)5Pgr> PMID:16858399
- Crb2 (crumbs family member 2): Crb2<tm1Vlcg>/Crb2<tm1Vlcg> PMID:22072575
- Trim59 (tripartite motif-containing 59): Trim59<tm1Ryag>/Trim59<tm1Ryag> PMID:29467473
- Ptk2 (PTK2 protein tyrosine kinase 2): Ptk2<tm1Imeg>/Ptk2<tm1Imeg> PMID:7478517
- Suz12 (SUZ12 polycomb repressive complex 2 subunit): Suz12<Gt(Betageo)1Khe>/Suz12<Gt(Betageo)1Khe> PMID:15385962
- Tbc1d32 (TBC1 domain family, member 32): Tbc1d32<bromi>/Tbc1d32<bromi> PMID:20159594
- Tctn1 (tectonic family member 1): Tctn1<Gt(KST296)Byg>/Tctn1<Gt(KST296)Byg> PMID:21725307
- Epb41l5 (erythrocyte membrane protein band 4.1 like 5): Epb41l5<lulu>/Epb41l5<lulu> PMID:17507402; Epb41l5<tm1Sia>/Epb41l5<tm1Sia> PMID:18794329
- B9d1 (B9 protein domain 1): B9d1<tm1d(EUCOMM)Wtsi>/B9d1<tm1d(EUCOMM)Wtsi> PMID:22179047
- Fkbp8 (FK506 binding protein 8): Fkbp8<tm1Kei>/Fkbp8<tm1Kei> PMID:18459960
- Tmem67 (transmembrane protein 67): Tmem67<tm1Dgen>/Tmem67<tm1Dgen> PMID:23283079
- Cep152 (centrosomal protein 152): Cep152<tm1a(EUCOMM)Wtsi>/Cep152<tm1a(EUCOMM)Wtsi> PMID:24706806
- Aph1a (aph1 homolog A, gamma secretase subunit): Aph1a<tm1.1Bdes>/Aph1a<tm1.1Bdes> PMID:15665098
- Hira (histone cell cycle regulator): Hira<tm1Pjs>/Hira<tm1Pjs> PMID:11884616
- Gldc (glycine decarboxylase): Gldc<Gt(EUCG0001d02)Hmgu>/Gldc<Gt(EUCG0001d02)Hmgu> PMID:25736695
- Fbxw7as1 (F-box and WD-40 domain protein 7 antisense transcript 1): Fbxw7as1<tm1Opaz>/Fbxw7as1<tm1Opaz> PMID:16293765
- Med1 (mediator complex subunit 1): Med1<tm1Rgr>/Med1<tm1Rgr> PMID:10882104
- Notch1 (notch 1): Notch1<tm2Pst>/Notch1<tm2.1Pst> PMID:18227520
- Pip5k1c (phosphatidylinositol-4-phosphate 5-kinase, type 1 gamma): Pip5k1c<Gt(XD096)Byg>/Pip5k1c<Gt(XD096)Byg> PMID:17609388
- Ctbp2 (C-terminal binding protein 2): Ctbp2<Gt(ROSA61)Sor>/Ctbp2<Gt(ROSA61)Sor> PMID:12101226
- Lep (leptin): Lep<ob>/Lep<ob> PMID:16282354
- Lmo4 (LIM domain only 4): Lmo4<tm1.1Gng>/Lmo4<tm1.1Gng> PMID:15691703
- Llgl1 (LLGL1 scribble cell polarity complex component): Llgl1<tm1.1Vv>/Llgl1<tm1.1Vv> PMID:15037549
- Apaf1 (apoptotic peptidase activating factor 1): Apaf1<fog>/Apaf1<fog> PMID:9216040
- Kdm2a (lysine (K)-specific demethylase 2A): Kdm2a<tm1d(KOMP)Mtok>/Kdm2a<tm1d(KOMP)Mtok> PMID:25463925
- Prdm15 (PR domain containing 15): Prdm15<tm1a(EUCOMM)Wtsi>/Prdm15<tm1a(EUCOMM)Wtsi> PMID:31950080
- Brd2 (bromodomain containing 2): H2-Oa/Brd2<Tg(otx2-lacZ)F5pImat>/H2-Oa/Brd2<Tg(otx2-lacZ)F5pImat> PMID:22885183
- Eloa (elongin A): Eloa<tm1Aso>/Eloa<tm1Aso> PMID:17170753
- Mdm4 (MDM4 regulator of p53): Mdm4<tm1Zmy>/Mdm4<tm1Zmy> PMID:21730163
- Nodal (nodal growth differentiation factor): Nodal<tm1Mku>/Nodal<tm1.1Mku> PMID:11311163; Nodal<TgR(MPSVNeo)413.dRob>/Nodal<tm4Rob> PMID:12842913
- Dpy30 (dpy-30, histone methyltransferase complex regulatory subunit): Dpy30<tm1a(KOMP)Wtsi>/Dpy30<tm1a(KOMP)Wtsi> PMID:25805847
- Serpinh1 (serine (or cysteine) peptidase inhibitor, clade H, member 1): Serpinh1<tm1Kzn>/Serpinh1<tm1Kzn> PMID:10995453
- Gnb1 (guanine nucleotide binding protein (G protein), beta 1): Gnb1<Gt(prvSStrap)4B8Yiw>/Gnb1<Gt(prvSStrap)4B8Yiw> PMID:20186915
- Dkk1 (dickkopf WNT signaling pathway inhibitor 1): Dkk1<tm1Sia>/Dkk1<tm1Sia> PMID:17481602
- Vangl2 (VANGL planar cell polarity 2): Vangl2<Lp>/Vangl2<Lp> PMID:9545534; Vangl2<Lp-m1Jus>/Vangl2<Lp-m1Jus> PMID:11401449; Vangl2<M1Yzcm>/Vangl2<+> PMID:23359061
- Ovol2 (ovo like zinc finger 2): Ovol2<tm1Xdai>/Ovol2<tm1Xdai> PMID:16423343
- Flrt3 (fibronectin leucine rich transmembrane protein 3): Flrt3<tm1Rob>/Flrt3<tm1Rob> PMID:18448090
- Afdn (afadin, adherens junction formation factor): Afdn<tm1Mrcr>/Afdn<tm1Mrcr> PMID:10469590
- Ptpn11 (protein tyrosine phosphatase, non-receptor type 11): Ptpn11<tm1Paw>/Ptpn11<tm1Paw> PMID:9171349
- G6pdx (glucose-6-phosphate dehydrogenase X-linked): G6pdx<tm1Luz>/Y PMID:12169625; G6pdx<tm1Luz>/G6pdx<+> PMID:12169625
- Cnbp (cellular nucleic acid binding protein): Cnbp<m1Hrb>/Cnbp<m1Hrb> PMID:12588852
- Trim71 (tripartite motif-containing 71): Trim71<em1Ktka>/Trim71<em1Ktka> PMID:35379995; Trim71<em1Ktka>/Trim71<+> PMID:35379995
- Cripto (cripto, EGF-CFC family member): Cripto<tm1Mms>/Cripto<tm1Mms> PMID:9790191; Cripto<tm1Eda>/Cripto<tm1Eda> PMID:9876177
- Mycn (Mycn proto-oncogene, bHLH transcription factor): Mycn<tm1Fwa>/Mycn<tm1Fwa> PMID:1459450
- Tmem231 (transmembrane protein 231): Tmem231<Gt(OST335874)Lex>/Tmem231<Gt(OST335874)Lex> PMID:22179047
- Patz1 (POZ (BTB) and AT hook containing zinc finger 1): Patz1<tm1Pchi>/Patz1<tm1Pchi> PMID:22886576
- Pmm2 (phosphomannomutase 2): Pmm2<tm1.1Cknr>/Pmm2<tm2.1Cknr> PMID:22157680
- Mib1 (MIB E3 ubiquitin protein ligase 1): Mib1<tm1Art>/Mib1<tm1Art> PMID:16061358
- Csk (c-src tyrosine kinase): Csk<tm1Sia>/Csk<tm1Sia> PMID:8513497
- Wdpcp (WD repeat containing planar cell polarity effector): Wdpcp<cys40>/Wdpcp<cys40> PMID:24302887
- Ctnnal1 (catenin alpha like 1): Ctnnal1<Gt(RRJ603)Byg>/Ctnnal1<Gt(RRJ603)Byg> PMID:32258033
- Kras (Kras proto-oncogene, GTPase): Kras<tm4.1Tyj>/Kras<+> PMID:15093544
- Otx2 (orthodenticle homeobox 2): Otx2<tm1Sia>/Otx2<+> PMID:7590242; Otx2<tm1(OTX1)Asim>/Otx2<tm1(OTX1)Asim> PMID:9811592; Otx2<tm9Sia>/Otx2<tm9Sia> PMID:24457099; 3 more
- Lemd2 (LEM domain containing 2): Lemd2<Gt(DD0639)Wtsi>/Lemd2<Gt(DD0639)Wtsi> PMID:25790465
- Slc31a1 (solute carrier family 31, member 1): Slc31a1<tm1Djt>/Slc31a1<tm1Djt> PMID:11391005
- Chd7 (chromodomain helicase DNA binding protein 7): Chd7<Gt(S20-7E1)Sor>/Chd7<Gt(S20-7E1)Sor> PMID:17334657; Chd7<Coa1>/Chd7<+> PMID:22658483
- Pcnt (pericentrin (kendrin)): Pcnt<Gt(RRU388)Byg>/Pcnt<Gt(RRU388)Byg> PMID:25220058
- Mtor (mechanistic target of rapamycin kinase): Mtor<flat>/Mtor<flat> PMID:10079223
- Rev3l (REV3 like, DNA directed polymerase zeta catalytic subunit): Rev3l<tm1Rwd>/Rev3l<tm1Rwd> PMID:11050392
- Atp2c1 (ATPase, Ca++-sequestering): Atp2c1<tm1Ges>/Atp2c1<tm1Ges> PMID:17597066
- Ift172 (intraflagellar transport 172): Ift172<tm1Lmgd>/Ift172<tm1Lmgd> PMID:18930042
- lgl (legless): lgl/lgl PMID:3406741
- Tctn2 (tectonic family member 2): Tctn2<tm1.1Reit>/Tctn2<tm1.1Reit> PMID:21725307
- Lrp2 (low density lipoprotein receptor-related protein 2): Lrp2<tm1Her>/Lrp2<tm1Her> PMID:8710893
- Fn1 (fibronectin 1): Fn1<tm1Hyn>/Fn1<tm1Hyn> PMID:8306876
- Trp53bp2 (transformation related protein 53 binding protein 2): Trp53bp2<tm1Xlu>/Trp53bp2<tm1Xlu> PMID:20619750; Trp53bp2<tm1Xlu>/Trp53bp2<+> PMID:27447114
- Wdr11 (WD repeat domain 11): Wdr11<Gt(Ayu21-KBW205)Imeg>/Wdr11<Gt(Ayu21-KBW205)Imeg> PMID:29263200
- Alx3 (aristaless-like homeobox 3): Alx3<tm1Hubr>/Alx3<tm1Hubr> PMID:20534379

Further genes annotated to more specific terms (36):
4933427D14Rik, Alx1, Ankmy2, Atmin, Brca1, Casp9, Cc2d2a, Ccp110, Cdk20, Cep164, Cep55, Cfl1, Colgalt1, Coq7, Dnm1l, Dync2i2, Dynll1, Erbb3, Folr1, Grhl2, Hes1, Hesx1, Intu, Isl1, Itgb1,
Mgat1, Mirc20, Pak4, Phgdh, Ppp1r35, Scube1, Smarcc1, Tctn3, Tulp3, Vcl, Zic3
